# ZNF607 (zinc finger protein 607)

Organism: Homo sapiens
Source: ChEA3 tissue library, heart
Content: genes co-expressed with the factor in samples of this tissue

Co-expressed genes (300):
TMCO5B, ST20, ADAM5, P2RY10, RP11-424C20.2, BEND2, AC019109.1, SKINT1L, IKBKGP1, TATDN1, TLR3, AC004381.6, ELP4, HERC5, RP11-458D21.5, DKK2, EIF5A2, VAMP8, ST8SIA1, SNX27, SNURF, GPCPD1, ZNF277, KRI1, SDE2,
ISLR2, SLA2, KANSL3, TMCC2, SLTM, ABCB6, GRPEL2, MMD, RBM15, PGGT1B, VPS33A, AGPAT5, ADO, CYP27A1, ZNF397, PF4, C9orf78, MTND4P35, PEDS1, CAPN15, TBC1D15, GUCY1B1, TEX264, GOSR1, PRUNE1,
CASP3, SAFB2, LIG3, CBR1, PLA2G12A, SARNP, SSH1, PCF11, ACSL4, PRKCB, TPST2, CISH, MXD1, C6orf62, CCDC92, THOC2, ILF2, LACTB, PEAR1, TMEM170A, PHTF2, PNKD, AP1S2, SRP9, SHROOM4,
UBE2A, H2AC8, TSC22D3, APLP1, UBAC1, STAT5B, DARS1, KPNA1, FOXP1, RNASEK, FAM20B, PPP2R2D, PAPOLA, TMOD3, JARID2, TSC22D4, FYB1, REPS2, KNL1, MAPK6, ZFAND3, GNA12, NMT1, NUP133, AKIRIN2,
TMEM50A, ANKRD12, UBAP2L, PTK2, NRGN, ATG2B, FRMD3, NHLH2, ANKRD28, MTSS2, ANKRD52, CCNB3P1, NXF1, PCMTD1, TMEM123, INPP5A, TRIM56, FTH1P2, BRD4, SMC4, GNPTAB, PRKAR2B, DIAPH1, PTPRJ, GSK3B,
ANO6, WBP4, PLXDC2, VASH1, PHF3, CLASP1, ARAP1, CPE, UBE3A, SMARCA5, CDC42BPB, FIS1, PHACTR2, KPNA6, GSTO1, STRN, PAQR5, CMPK1, ALOX12, P3H1, SLC29A1, TUBB1, ORAI2, NCOA4, KMT2A,
ABHD5, BRD3, TLR5, MTCO3P12, CNOT12, ATAD5, CTSZ, TRO, MAVS, F13A1, TAGLN2, PPM1F, MTND4P12, PIEZO1, RAD23B, TGFB1, H2AC6, MGLL, ANKRD33B, STIM1, JAK1, ABLIM3, HLA-DQB1, HES7, RGS18,
RUFY1, SERINC3, ILK, TLN1, IPO5, LHFPL2, KPNB1, KDELR2, ARPC5, CHD4, RPL23, PEA15, MMRN1, SCAND3, RAB27B, JUNB, TMEM182, SMG1, PRRC2B, SRGN, NFX1, TMC5, HINT3, ADCY9, ARHGDIB,
ZNF75A, SEPTIN7, PTMA, ZC3HAV1, HBA1, RABGGTB, TAOK1, EPHB4, RPL39, TMSB4X, RPL13, CLU, ABCC3, KATNBL1P3, PTGES3, ERICH3, VWF, VMP1, NOP56, NKX2-2, QTRT1P1, ATP5MC3, SYNE2, MRPL35P1, USP9YP13,
PGAM1P9, CTD-2060C23.1, OR5AK1P, CRCT1, CCNL1, VN1R104P, RP1-34B20.19, RPL32P9, NIFKP6, OR4C10P, CTC-260E6.12, ART2P, RP11-588H23.5, OR4C9P, NXF4, UGT2B25P, RP11-365D9.1, OR5AO1P, NMNAT1P3, RP11-746P2.3, RP11-402L1.12, RP11-569D9.5, HNRNPA1, RETNLB, ARL4AP1,
CH17-53B9.4, LSP1P2, NXF2, RPS3AP42, TCP11X1, AC005077.7, AC092646.1, ANKRD20A18P, AC087499.9, RP11-69A21.2, RP11-726G23.12, AC104389.31, RP11-51L5.3, RP11-351O2.2, AC104389.32, RPS27P22, OTOP3, RPS3AP35, YWHAZ, BRWD1P2, BNIP3P38, CWH43, RP11-185O21.1, MTATP6P29, NDUFS5P1,
BX072566.1, RPL26P31, TTTY25P, OR10R2, RP11-831F12.3, CTD-2353N24.1, OR4A46P, H2AP, DNAJA1P6, RP11-113A11.3, HMGN2P24, HIGD1AP6, RP1-154J13.3, RP11-588L15.1, RP11-698E18.1, OR13Z2P, RP11-748L13.7, OR7E145P, FCF1P4, RP11-59H1.1, RP11-735A19.2, OR10J7P, RP11-556G22.1, RPL23AP12, CRYZP2
